Gene list: GOBP_INTRACELLULAR_MANGANESE_ION_HOMEOSTASIS
Species: Mus musculus
Database: MSigDB 2026.2.Mm, GO biological process
Description: intracellular manganese ion homeostasis
Exact source: GO:0030026

Members (5):
Atp2c1, Slc11a1, Slc11a2, Slc30a10, Slc39a8
